Organism: Canis lupus familiaris
Source: Gene Ontology annotations
Aspect: cellular component
Evidence codes: IBA biological aspect of ancestor; IEA electronic annotation

Genes annotated directly (1):
- ITGAL: part of, IBA; IEA

GO term: integrin alphaL-beta2 complex
An integrin complex that comprises one alphaL subunit and one beta2 subunit.
Identifier: GO:0034687
Synonyms: alphaL-beta2 integrin complex
Parent terms: is a integrin complex
